Transcription factor: HMGA2 (high mobility group AT-hook 2)
Species: Homo sapiens
Database: ChEA3 tissue library, lymphatic
Content: genes co-expressed with the factor in samples of this tissue

Co-expressed genes (300):
CYTL1, GBX2, POPDC3, KRTAP2-3, MTND6P3, SERPINE1, RTN4, CCN2, PLOD2, NEFH, HRH1, ANXA2P1, RP5-1121H13.1, DCBLD2, BNC1, TAF7L, NT5E, POLR3G, IFNE, LOXL2, CPA4, UCHL1, RGMB, IKBIP, RPSAP52,
CLIC4, PCDHGA12, CKAP4, RP11-989E6.13, C8orf48, ASAP2, TRAM2, IGF2BP2, GPX8, RP11-566K11.2, FGF5, ALX1, PPIAP9, GCK, PHLDA2, ZNF560, C14orf39, ITGA3, RGS20, SLC6A15, PTX3, PVR, NIBAN2, ITGA5, CCBE1,
CAPN2, QSOX1, AC234582.2, MEIOB, IRX5, CALU, FJX1, IFNWP19, EVC, HOXB8, CTD-3162L10.5, MATN3, TRNP1, CTB-60B18.10, RP11-270L13.1, RPL23AP96, FRMD6, CTC-550B14.1, TMEM158, CTB-60B18.22, SHC1, MCFD2, RP11-359E7.3, HMGA1, RANP1,
NRSN2, RP11-80H5.5, NES, PRSS23, RGS4, RIN1, RP11-1085N6.1, XXBAC-BPG32J3.22, VIM, FBLIM1, WLS, LRRIQ1, IGF2BP3, GPRIN1, FKBP1A, FN1, DLL3, POPDC1, EN2, SLC9A1, SPRED3, TEX15, FKBP14, HOXA11, NETO2,
DDAH1, LAMB1, FBN2, ZNRF2P1, UBTD1, ZFR2, APLP2, ARSJ, CLDN11, GRIN2D, WNK4, RP11-509M23.1, COL13A1, DBN1, CBARP, FOXC2, MARVELD1, FKBP1C, FOXL1, NR2F1, CTXN1, RP11-79P5.3, AC009299.5, EHD2, LINC02693,
IPO7, MYOF, ADAM9, KHSRPP1, NOP56P1, NPM1P12, ROBO4, ANXA5, DLX1, VGF, MCAM, RAD21L1, GIPC1, EPHB2, CAV1, RP11-386G11.11, DIRAS3, NHLRC1, ARMCX2, TFPI2, SYDE1, GAL, CDKN2A, TIMP2, DLX2,
RPL36AP51, NEFHP1, PFN2, ESX1, TNFSF18, TMEM59L, RIGI, BMP1, C19orf81, SPATS2L, ZC3H7B, PXDN, GPR156, MESP2, GPC1, FBLL1, HELZ2, ANLN, CGB7, ANKRD1, ANO4, COLGALT1, KIAA1549L, SPESP1, CCIN,
FKBP10, CACNG6, HSPA8P6, WNT5A, STEAP1B, SHROOM2, MORF4L2P1, MT2A, AOX1, PSMD4P1, NKAPL, LOX, TSLIG3A, CCNYL1, RP11-501C14.7, RGS17, NAV2, FOXE3, ECE1, RP11-443P15.2, SMURF2, ADGRL4, TUBB3, SLC20A1, KIF3C,
ITGB5, KRT8P49, IFIT1, KCTD8, DHX33, EXTL2, VEPH1, ANKRD13B, SH2D5, RP11-478C6.5, RAI14, P3H4, ARHGAP23, RP11-324J13.1, S100A3, MARCHF4, YBX3P1, CTA-215D11.4, TWIST1, ZNF541, ANKRD26P1, PLOD1, IFIT3, BCAR1, APLN,
ENKUR, ATP6V0CP3, EVA1B, IGFN1, RP11-760D2.7, RAC3, ASAP1, ARSI, AC009237.17, AC009238.7, FADS1, PCDHGA11, SOX12, DPY19L2P4, LTBP1, RP1-290F12.3, DUSP5P1, PDGFB, COL25A1, KIFBP, HSPB1P1, ISG15, GAPDHP67, MINPP1, CCDC188,
PALM2AKAP2, NPTX2, CDKN2B, ADORA2B, FNDC10, CEP55, PEA15, PROCR, GSTT2, CDC42BPB, DKK1, GAPDHP23, SPOCD1, RP4-657E11.10, NRCAM, NQO1, TUBB4B, UCN2, LMNB2, RP11-603B24.2, SLC10A4, BTF3P10, AC022210.2, PLAC1, CERCAM,
PNMA2, IFI6, PEAR1, THSD4, ANKRD36P1, YAP1P1, PLCB3, SRPX2, TUSC3, BTG4, CSE1L, C5orf24, FTH1P23, GLCE, CD109, PLXNA2, ENG, FOSL1, ANXA2, RALA, ANKRD33, PIERCE2, USP18, TUBB2BP1, AC091654.7
